# PHOX2A (paired like homeobox 2A)

Organism: Homo sapiens
Source: ChEA3 tissue library, brain
Content: genes co-expressed with the factor in samples of this tissue

Co-expressed genes (300):
TFAP2A, DPPA3P2, PRELID1P4, YME1L1P1, RP1-212G6.4, GS1-257G1.1, NBPF13P, MAB21L2, PPIAP28, GDAP1L1, COP1P1, RBFOX2, CTC-412M14.6, AC094019.4, CSNK1A1P1, RPL17P45, AC068491.3, ONECUT2, NEFM, PTGES3P3, HNRNPA1P63, MNT, AC017083.2, NEFL, ACMSD,
RP11-391L3.5, RP11-545M17.3, RP11-330H6.5, RPS4XP7, HNRNPA1P56, OR7A19P, NRBF2P5, FIMP1, PANX1, STMN2, TMEM185AP1, HOXA4, RP1-228P16.1, SHLD1, RP3-347M6.2, ONECUT1, AKAP8L, ZNF428, RP11-83J16.1, TRIM67, RP11-145O15.2, EPN3, BRIX1P1, PHOX2B, CRACD,
RTN2, RPRM, DSTNP4, MSTO2P, AC092610.12, AMER3, EIF4HP1, TLX3, LA16C-349E11.1, RAB1C, AP1S2, SLC5A7, DACT2, ONECUT3, ZNF608, CBFA2T3, SHOX, DPPA3, GLRX2, SMARCA4, NACAP2, KRABD4, TUBB2B, RP11-415I12.2, TBX20,
C12orf42, SBK3, TPT1P6, TAC1, MYT1, CD24, FTH1P21, MPI, CDC42EP2, LBX1, FTLP3, SETP20, DOLPP1, N4BP3, EBF1, PDZRN3, TEX13C, NYAP2, TMSB10, MATCAP2, TM2D2, GABARAPL2, BASP1, RP11-90H3.2, SNF8,
TAF5L, ZNF398, GPR39, P2RX3, AC010153.3, PABPC1P10, RP11-567M21.3, NRL, HNRNPA1P44, L1CAM, INA, SACK1A, GIT2, DPYSL5, RNF103-CHMP3, NXPH4, AF111168.1, PCDH10, AC013474.4, TREH, ASXL3, GAP43, CDKN2D, ATP23, PKIA,
KCNMB3P1, PRPF18, INSC, SH3GLB1, ZNF622, FLYWCH2, TPSG1, STAG3, PLEKHO1, HOXD9, MTND5P13, RP11-51L5.2, SYT10, TTC28, AC104634.3, H3-3A, TUBA4B, RP11-706O15.8, XKR7, CSDE1, HNRNPKP3, NGFR, BRD2, MPP3, BMS1P8,
CH17-13I23.3, HTR3A, RPL23P11, SEMA3C, NOL4L, PHF21B, CBL, PGA3, NSG1, LBH, CTD-2335O3.2, SETP8, IRF4, KATNAL1, TBCAP1, ABHD5, RP11-552F3.12, TCF20, PLXNA4, CBX1, BACH2, MEIS2, PCDH11X, GPANK1, TTBK1,
RBP1, GPC2, GRAMD1A, PAFAH1B1, HNRNPA1P12, RPL36AP48, PCBP4, GUCD1, XPA, TMEM191B, HDAC2, AD000091.3, DLK2, NREP, POLR2J, RP1L1, DCAF15, IL21R, C6orf47, SLC25A25, TOX2, EPC2, MAEA, GRK4, CTXN3,
SAMD14, RPL21P8, RP11-14K2.1, ST13P18, PMS2CL, DEGS2, MTX2, XPOTP1, MAB21L1, UNCX, PHETA1, MLLT11, RP11-382A20.3, TCEAL4, MACO1, DND1, RP11-292B8.2, CHAT, BEX2, CLCN2, SUSD1, MARCKSL1, HOXD3, RP11-162O14.1, RP11-162O14.2,
CTD-2033A16.2, ZNF618, RAD54L2, OR13I1P, FNBP1L, NMTRQ-TTG12-1, RNF181, SLC6A18, CSNK1E, LMBR1L, NADK, PDPK2P, RPL27AP, ELAVL2, CAMK1G, TET3, TMEM132E, B4GALT7, AKIRIN2, CELA2A, RP1-203P18.1, LMX1B, SEMG2, RPUSD3, RP11-445P17.5,
RP4-740C4.5, AFF2, TPM4P1, RP11-78H18.2, EMC7, TXNIP, RP11-483K5.2, RP11-1094M14.7, SAP18P2, JPT1, TMTC4, KIF27, RPL39P5, ADCY8, RPL7AP73, TCEANC2, TMEM121B, EIF2S3B, STAMBPL1, MRPL23, MPV17L2, FAM216A, PTPN1, CRABP1, MIDN,
TEX11, AC011290.5, TIPRL, LYPLA2, WIZ, UBE2E2, TUBB3, XPR1, PIGS, AC090602.2, HIC2, CITED1, ATP8B5P, RAC1P2, SMPD3, RP13-15M17.1, ANKS1A, GPRC5C, TPT1P4, AC009945.4, PAFAH1B3, RP11-546B8.5, PRKAR2A, HSD17B1, CDC42EP3
